Organism: Caenorhabditis elegans
Source: Gene Ontology annotations
Aspect: biological process
Evidence codes: IEA electronic annotation; IGI genetic interaction; IMP mutant phenotype; NAS non-traceable author statement

Genes annotated directly (44):
- egl-4 (cGMP-dependent protein kinase;cGMP-dependent protein kinase egl-4): involved in, IMP (happens during WBls:0000041) PMID:12571101; IGI with pde-2 PMID:26434723
- dyc-1 (Dystrophin-like protein 1): involved in, IMP PMID:10996789
- spr-2 (Suppressor of presenilin-2): involved in, IGI with sel-12 PMID:11114162
- Y67D8C.9 (Aminopeptidase): involved in, IGI with pam-1 PMID:24663498
- eat-16 (RGS domain-containing protein;Regulator of G-protein signaling 7): involved in, IMP PMID:10421631
- pam-1 (Puromycin-sensitive aminopeptidase): involved in, IGI with T12E12.6 PMID:24663498; IGI with Y67D8C.9 PMID:24663498; IGI with T16G12.1 PMID:24663498; IMP PMID:24663498
- gpb-1 (Guanine nucleotide-binding protein subunit beta-1;WD_REPEATS_REGION domain-containing protein): involved in, IMP PMID:8752216
- hlh-3 (Helix-loop-helix protein 3): involved in, IMP PMID:18586090
- nfi-1 (Nuclear factor I family protein): involved in, IMP PMID:16242019
- irk-1 (Inward rectifier potassium channel irk-1): involved in, IMP PMID:23152612
- unc-119 (Protein unc-119): involved in, IMP PMID:8582641
- egl-8 (1-phosphatidylinositol 4,5-bisphosphate phosphodiesterase;1-phosphatidylinositol 4,5-bisphosphate phosphodiesterase beta egl-8;Phosphoinositide phospholipase C): involved in, IMP PMID:14704167
- cln-3.1 (Battenin): involved in, IGI with cln-3.2, cln-3.3 PMID:16435200
- flp-1 (SQPNFLRF-amide): involved in, IMP PMID:10757762
- daf-25 (Dauer abnormal formation protein 25): involved in, IMP PMID:21124868
- pde-2 (putative 3',5'-cyclic phosphodiesterase pde-2): involved in, IGI with egl-4 PMID:26434723
- unc-38 (Acetylcholine receptor subunit alpha-type unc-38): involved in, IMP PMID:11290716
- stn-1 (Syntrophin-1): involved in, IGI with egl-19 PMID:14499607; IMP PMID:14499607
- lap-1 (Leucine aminopeptidase 1): involved in, IMP PMID:11295176
- mig-32 (Polycomb group RING finger protein 3 homolog mig-32): involved in, IMP PMID:19211678
- cln-3.2 (Battenin): involved in, IMP PMID:16435200
- aff-1 (Cell fusion protein aff-1): involved in, IMP PMID:17488621
- sek-1 (Dual specificity mitogen-activated protein kinase kinase sek-1): involved in, IMP PMID:11751572
- lnp-1 (Endoplasmic reticulum junction formation protein lunapark;Endoplasmic reticulum junction formation protein lunapark-1): involved in, IMP PMID:18279315
- cav-1 (Caveolin;Caveolin-1): involved in, IGI with cav-2 PMID:18765566
- goa-1 (Guanine nucleotide-binding protein G(o) subunit alpha): involved in, IMP PMID:10757762
- T12E12.6 (Peptidase_M1 domain-containing protein): involved in, IGI with pam-1 PMID:24663498; IMP PMID:24663498
- dgk-1 (Diacylglycerol kinase): involved in, IMP PMID:10677040
- unc-103 (Cyclic nucleotide-binding domain-containing protein;Potassium voltage-gated channel unc-103): involved in, NAS PMID:12684455
- zipt-7.1 (Zinc transporter zipt-7.1): involved in, IMP PMID:29879108
- rund-1 (RUN domain-containing protein): involved in, IMP PMID:24698274
- unc-63 (Acetylcholine receptor subunit alpha-type unc-63): involved in, IMP PMID:11290716
- gpb-2 (Guanine nucleotide-binding protein subunit beta-2): involved in, IMP PMID:11063685
- lin-44 (Abnormal cell lineage protein 44): involved in, IMP PMID:8026318
- T16G12.1 (Putative aminopeptidase-2): involved in, IGI with pam-1 PMID:24663498; IMP PMID:24663498
- lev-1 (Acetylcholine receptor subunit beta-type lev-1): involved in, IMP PMID:11290716; IEA
- unc-29 (Acetylcholine receptor subunit beta-type unc-29): involved in, IMP PMID:11290716; IEA
- mtm-3 (Phosphatidylinositol-3,5-bisphosphate 3-phosphatase MTMR3): involved in, IMP PMID:12788949
- cav-2 (Caveolin-2): involved in, IGI with cav-1 PMID:18765566
- swsn-1 (SANT domain-containing protein;SWI/SNF complex subunit SMARCC2;SWIRM-assoc_1 domain-containing protein): involved in, IMP PMID:15280233
- unc-13 (Phorbol ester/diacylglycerol-binding protein unc-13;Protein kinase C): involved in, IGI with egl-30 PMID:14704167; IMP PMID:14704167
- scpl-1 (CTD small phosphatase-like protein 1): involved in, IMP PMID:18337465
- egl-10 (Regulator of G-protein signaling egl-10): involved in, IMP PMID:8548815
- ncr-1 (NPC intracellular cholesterol transporter 1 homolog 1): involved in, IMP PMID:10801441

Further genes annotated to more specific terms (28):
- nsy-1 (Mitogen-activated protein kinase kinase kinase nsy-1;mitogen-activated protein kinase kinase kinase)
- kcnl-2 (Calmodulin-binding domain-containing protein)
- wsp-1 (CRIB domain-containing protein)
- tsp-14 (Tetraspanin-14)
- npr-22 (Neuropeptide receptor 22)
- dbt-1 (Lipoamide acyltransferase component of branched-chain alpha-keto acid dehydrogenase complex, mitochondrial)
- egl-3 (Neuroendocrine convertase 2)
- sem-2 (Transcription factor sem-2)
- toca-2 (Transducer of Cdc42-dependent actin assembly protein 2 homolog)
- grk-2 (G protein-coupled receptor kinase 2)
- gex-2 (Cytoplasmic FMR1-interacting protein homolog)
- toca-1 (Transducer of Cdc42-dependent actin assembly protein 1 homolog)
- gex-3 (Membrane-associated protein gex-3)
- wve-1 (WH2 domain-containing protein;Wiskott-Aldrich syndrome protein family member)
- lury-1 (LURY-1-2)
- flp-17 (FMRF-Like Peptide)
- mag-1 (Protein mago nashi homolog)
- eipr-1 (EARP-interacting protein 1)
- nmad-1 (DNA N6-methyl adenine demethylase)
- nlp-7 (Neuropeptide-like protein 7)
- tsp-12 (Tetraspanin-12)
- nsun-1 (26S rRNA (cytosine-C(5))-methyltransferase nsun-1)
- eral-1 (GTPase Era, mitochondrial)
- egl-6 (G-protein coupled receptors family 1 profile domain-containing protein)
- flp-10 (FMRF-Like Peptide)
- cup-4 (Acetylcholine receptor-like protein cup-4)
- ebax-1 (SWIM-type domain-containing protein)
- ser-5 (G-protein coupled receptors family 1 profile domain-containing protein)

GO term: regulation of egg-laying behavior
Any process that modulates the frequency, rate or extent of the deposition of eggs, either fertilized or not, upon a surface or into a medium.
Identifier: GO:0046662
Synonyms: regulation of oviposition
Parent terms: is a regulation of behavior; is a regulation of reproductive process
Regulates: regulates egg-laying behavior
Child terms with annotated genes: negative regulation of egg-laying behavior (3); positive regulation of egg-laying behavior (29)
